ZNF605 (zinc finger protein 605)
Homo sapiens, ChEA3 tissue library, retina

Content: genes co-expressed with the factor in samples of this tissue

Co-expressed genes (300):
MED28, ZNF789, CBR4, RNPC3, PLEKHA1, MRPS31P5, S100PBP, E2F5, FAM117B, ZNF713, NAIP, BACH2, DRAXIN, RUFY2, PBX1, PPIP5K2, PDE7A, SENP7, NKTR, TUBE1, SECISBP2, NSUN6, DMTF1, ZNF140, OSGEP,
CCT6A3P, ZNF767P, MASP2, SREK1, RIPOR2, ZNF117, NAA16, TRMT10B, LRCH3, SKIDA1, ZKSCAN7, MSANTD2, GPALPP1, FUT9, PAPOLG, ZNF195, MED17, FAM76B, RSRP1, POLR1HASP, KLHL7, TRIM71, ERV3-1, EPC1, SEC61A2,
USP49, DPY19L2P1, PRPF3, POGZ, NBPF12, SUPT20H, STAG3, WDR19, RP11-295P9.13, PNISR, VASH2, UBXN7, NSD3, ZNF891, ARMCX4, CEP78, NR2C2, ANAPC4, DHX36, AVIL, C8orf44, TUT4, RBM48, FLVCR1, NEK3,
NHLRC3, UHRF2, KANSL1L, TTC14, UBXN2B, HAUS3, PRR3, USP6NL, SLC4A8, RRN3P1, TRMT13, SYT16, RBM26, ADCY10P1, CNOT2, CROCCP3, ZNF397, SH3YL1, CCDC14, FAM227A, SRSF12, ZNF785, TNKS, ABI2, RBM5,
ZNF84, TFDP2, ZNF660, UBN2, SFPQ, ZNF154, ST8SIA4, MTHFD2L, SULT1C4, TIA1, MLLT10, ADGRL2, NR2C1, TRIM24, HECTD2, CCNT2, GREB1, KLHL23, PGAP1, ZC3H8, GALNT8, CEP41, FNBP1L, MPPED2, ZNF382,
RP11-159H10.1, STARD9, RPL32P3, TRIM33, LY6G5B, KIAA0408, TDG, CREB1, ATF7IP, C2orf68, SRSF11, DDHD1, MPHOSPH8, BCL11A, AC024560.3, TRIM52, RSRC2, ZNF589, CEP162, FAR2P2, SCYL3, EGFL8, EFCAB7, DRC8, TECTA,
IFT81, DCAF16, SRRM4, GRIP1, KIN, RCOR3, MTF2, GLCCI1, HEMK1, CLK4, CSAD, MYSM1, ZNF224, CLK1, SNAPC3, NREP, ZFP62, PURG, TM2D3, NDUFAF6, WDR27, LDLRAD3, ZKSCAN8, HNRNPH1, MAPKAPK5,
MTERF4, C2CD5, FAM13B, ZNF37BP, BMS1P1, ANGEL2, ZNF852, ZNF662, CCDC88A, SESTD1, ZMYM6, N4BP2L2, RP3-403A15.5, TRAPPC11, ZNF620, MITD1, ZNF300, HNRNPDL, DZANK1, PBRM1, ZCCHC8, CXXC4, ZNF273, C1orf52, SRGAP3,
OTUD3, DNAJC24, GOLGA6L9, TERF1, MARCHF6, SLC10A7, RP11-213G2.5, L3MBTL1, LMBR1L, PAK1, NSUN5P1, CNTRL, TMTC2, ZNF334, PCNX4, FNBP4, SCN11A, MAPK8, CAVIN4, RTKN2, USP15, WDR72, ZSCAN9, ART3, PHF20L1,
RPAIN, SEMA6A, BCL7A, WASH5P, PLGLB1, TMEM169, PPIEL, PTPRZ1, CCDC39, PARP6, IFT80, HIBCH, UBR5, TBCK, FARP1, MEX3A, RAB2B, SORCS1, CRACD, CHRNA7, C9orf72, CTC-493P15.2, TPTE2P1, DET1, UCP3,
WDR48, SF3B1, RP11-267M23.6, RFX3, ZNF655, RGS17, CDH12P2, RBM25, ANKRD10, SMARCAD1, NWD2, AHSA2P, TCERG1, RP11-1023L17.1, CPSF6, AC005154.7, CPAP, CNOT6, CHRM5, EIF2AP4, SLCO5A1, SEPSECS, PTPRO, SLC25A27, NGLY1,
CCDC112, AGAP4, GTF2IRD2, THAP6, RP11-496H1.1, OGA, GTF2I, NUP42, ZBTB37, RP4-635E18.9, ADGRA3, TAFA2, DDX18, ZBTB26, FUBP1, PMS1, CEP97, SPAG17, SLC25A40, LRRTM2, CFAP44, GTF2H2, SLC25A36, U2SURP, TMEM218
